# PD081642

Organism: Homo sapiens
Source: Probes & Drugs

Targets (4):
- DRD2 (dopamine receptor D2): biochemical pActivity 5.45
- DRD3 (dopamine receptor D3): biochemical pActivity 6.31
- DRD4 (dopamine receptor D4): biochemical pActivity 5.96
- HTR1A (5-hydroxytryptamine receptor 1A): cellular pActivity 8.52
